Gene set: PMC7053507-Data Sheet 1.docx-5-Up-regulated Network 1
Species: Homo sapiens
Database: Enrichr library Rummagene signatures
Study: PMC7053507
Set type: gene sets mined from supplementary tables of open-access papers
Resource: https://rummagene.com/

Labelled up (27):
- HSPA4 (heat shock protein family A (Hsp70) member 4)
- KRAS (KRas proto-oncogene, GTPase)
- UCHL5 (ubiquitin C-terminal hydrolase L5)
- COL4A2 (collagen type IV alpha 2 chain)
- UBC (ubiquitin C)
- TJP1 (tight junction protein 1)
- SMURF2 (SMAD specific E3 ubiquitin protein ligase 2)
- CAV1 (caveolin 1)
- ANXA7 (annexin A7)
- ANXA1 (annexin A1)
- YWHAZ (tyrosine 3-monooxygenase/tryptophan 5-monooxygenase activation protein zeta)
- COL1A1 (collagen type I alpha 1 chain)
- TERF1 (telomeric repeat binding factor 1)
- ATF7IP (activating transcription factor 7 interacting protein)
- CSNK2B (casein kinase 2 beta)
- ELAVL1 (ELAV like RNA binding protein 1)
- MMP2 (matrix metallopeptidase 2)
- SKIL (SKI like proto-oncogene)
- ANXA8L1 (annexin A8 like 1)
- SRC (SRC proto-oncogene, non-receptor tyrosine kinase)
- LAMA5 (laminin subunit alpha 5)
- FBXO6 (F-box protein 6)
- TRAF6 (TNF receptor associated factor 6)
- XRCC5 (X-ray repair cross complementing 5)
- VCAM1 (vascular cell adhesion molecule 1)
- ANXA8 (annexin A8)
- GRB2 (growth factor receptor bound protein 2)
